GO term: laminin trimer
Species: Bos taurus
Database: Gene Ontology annotations
Description: A large, extracellular glycoprotein complex composed of three different polypeptide chains, alpha, beta and gamma. Provides an integral part of the structural scaffolding of basement membranes.
Identifier: GO:0043256
Parent terms: is a extracellular protein-containing complex; part of laminin network
Child terms with annotated genes: laminin-111 trimer (2); laminin-211 trimer (3); laminin-121 trimer (2); laminin-221 trimer (3); laminin-332 trimer (3); laminin-311 trimer (2); laminin-321 trimer (2); laminin-411 trimer (2); laminin-421 trimer (2); laminin-511 trimer (3); laminin-521 trimer (2); laminin-213 trimer (4); laminin-3B32 trimer (3); laminin-423 trimer (3); laminin-522 trimer (3); laminin-523 trimer (3)
Aspect: cellular component
Evidence codes: IBA biological aspect of ancestor; IEA electronic annotation

Genes annotated directly (7):
- LAMA1 (laminin subunit alpha 1): part of, IEA
- LAMB1 (laminin subunit beta 1): part of, IBA
- LAMB2 (laminin, beta 2 (laminin S)): part of, IBA; IEA
- LAMB3 (laminin subunit beta 3): part of, IBA
- LAMB4: part of, IBA; IEA
- LAMC1 (laminin subunit gamma 1): part of, IEA
- MEGF9 (multiple EGF like domains 9): part of, IBA

Further genes annotated to more specific terms (6):
- LAMA5 (laminin subunit alpha 5)
- LAMA2 (laminin subunit alpha 2)
- LAMA4 (laminin subunit alpha 4)
- LAMC3 (laminin subunit gamma 3)
- LAMC2 (laminin subunit gamma 2)
- LAMA3 (laminin subunit alpha 3)
